CSF1
Homo sapiens, miEAA, NPInter mature

microRNAs (34):
hsa-miR-548o-3p, hsa-miR-1226-3p, hsa-miR-624-3p, hsa-miR-107, hsa-miR-222-3p, hsa-miR-3176, hsa-miR-876-3p, hsa-miR-4325, hsa-miR-548m, hsa-miR-103a-2-5p, hsa-miR-3129-5p, hsa-miR-302b-3p, hsa-miR-509-3-5p, hsa-miR-3150a-3p, hsa-miR-509-3p, hsa-miR-143-3p, hsa-miR-497-3p, hsa-miR-3167, hsa-miR-548g-3p, hsa-miR-4284, hsa-miR-3126-3p, hsa-miR-3183, hsa-miR-125a-3p, hsa-miR-217-5p, hsa-miR-4297,
hsa-miR-3130-3p, hsa-miR-651-5p, hsa-miR-30b-3p, hsa-miR-377-3p, hsa-miR-3192-5p, hsa-miR-302d-3p, hsa-miR-149-3p, hsa-miR-939-5p, hsa-miR-505-3p
